# MP_ABNORMAL_METABOLISM

Organism: Mus musculus
Source: MSigDB 2026.2.Mm, Mammalian Phenotype Ontology

any anomaly in the processes that cause many of the chemical changes in living organisms, including anabolism and catabolism; metabolic processes typically transform small molecules, but also include macromolecular processes such as DNA repair and replication, and protein synthesis and degradation

Members (1088):
Mdm4, Mcc, Magel2, Tyr, Gins3, Wee1, Mocs2, Adipor1, Parp1, Ace, Abcb4, Cd209a, Il10, Ace2, Mtln, Paxip1, Emc10, Ncoa4, Kmt2e, Mir22, Maf1, Lrat, Hint2, Adora3, Ifnar1,
Hormad1, Cidea, Or4m1, Nqo1, Col13a1, Ank1, Rnf126, Gpx4, Abraxas2, Kcnj11, Sox17, Agmo, Dsel, Mark2, Apex2, C1qtnf5, Dmd, Zc3hc1, Hcar1, Pnkp, Gpd1, Nat8l, Adsl, Foxo1, Ptpn1,
Mterf2, Il23r, Lasp1, Msh3, Slc12a8, Herc2, Nrbf2, Clcn7, Fgf21, Wdr24, Xpa, Xirp2, Gyg1, Prdx3, H2-Ab1, Rad51d, Qrfprl, Mrps22, Shpk, Cops5, Tymp, Angptl8, Emb, Nthl1, Mgll,
Pros1, Bhlha15, Or2l13b, Tgfb1, Adora1, Nr3c2, Atg9a, Abhd16a, Slc28a1, mt-Tl1, Gfra2, Fus, Ewsr1, Ddah1, Runx1, Adh1, Chm, Pnliprp1, Kl, Slc25a48, Gnai2, Cyp2b10, Ncoa3, Tex15, Brca1,
Mta1, Ptgs2, Cbl, Ghrhr, Pon3, Ncoa1, Exo1, Hnrnpr, Prkn, Stip1, Tecpr2, Rad21l, Bckdk, Mir375, Hck, Ppp1r3a, Upp1, Aplnr, Pten, Usp1, Adipoq, Piezo1, Snai2, Cacna1a, Htr2c,
Kit, Pfn3, Scd1, Rtel1, Nr1h3, Acacb, Lipe, Cap2, Lao1, Echs1, Haao, Hacd2, Arrdc3, Nprl2, Mpo, Gsta4, Pdc, Gnas, Gadd45a, Apex1, Ppard, Ang, Spata22, Prkab2, Tnfrsf21,
Galnt2, Cidec, Clock, Ramp2, Mcmdc2, Pnpla8, Large1, Me1, Ywhaq, Ppox, Angptl3, Gpx3, Pygl, Lcorl, Htr6, Tsc2, Ptger3, Rack1, Cebpa, Brme1, Ghrl, Gba2, Rec114, Lpin1, Slc9a6,
Stag3, Spdya, Cisd2, Txnip, Apln, Nipbl, Hprt1, Rad54b, Chchd10, Psap, Ercc4, Mocos, Slc25a25, Rad9b, Aptx, Mus81, H2ax, Serpinb9, Nf1, Slc6a6, Mfsd2a, Aldh1l2, Bard1, Xrcc5, Ten1,
Glo1, Trp53inp1, Myh6, Kcp, Cavin1, Sh3yl1, Acot11, Hba-a1, Cryba1, Rgn, Eif3f, Meiob, Fndc5, Hint1, Rbm38, Jam2, Exosc2, Igfbp3, Lgals12, Mark3, Drd1, Cldn12, Vnn1, Gck, Neu1,
Acer1, Edn2, Nr1i3, Ccng1, Gapdh, Smcr8, Cul4a, Ttn, Cyp2c70, Mapk8, Pde1a, Trp73, Dusp1, Slc25a45, Nod2, Atr, Klhl3, Vav3, Pygm, Elavl1, Prr19, Peds1, Kctd1, Eef1a2, Neil3,
Wdhd1, Acvrl1, Surf1, Rnh1, Lmf1, Erc1, Tafa1, Pla2g4a, Cat, Pacs2, Hif1a, Gzmb, E2f1, Ccar2, Tm4sf5, Hadha, Baiap2l1, Kmo, Dino, Abhd5, Etfbkmt, Perp, Nudt12, Itprid2, Tsn,
Lrrk2, Nucb2, Bex1, Pmaip1, Cyp11b2, Nhlrc1, Usp30, Nt5e, Aars1, Setx, Ak1, Fam120b, Tigar, Dhrs3, Map2k6, Mybl1, Bud23, Chek2, Synm, AA467197, Thra, H1f2, Reg2, Akr1b8, Tbc1d1,
Inppl1, Slc25a19, Arfip2, Col8a2, Pde10a, Rnf180, Rock1, Dkc1, Bbc3, Usp4, Ern1, Pura, Ostn, Pacsin2, Morc2b, Ambra1, Atg4b, Coa8, Nkx2-5, Clcn5, Slc33a1, Npy1r, Thap11, Selenon, Wfdc1,
Tnfrsf1a, Mpzl3, Ercc3, Trp63, Med1, Pde8a, Adh5, Ass1, Ccs, Bub1b, Mcph1, Sh3glb2, Atg3, Ulk1, Foxa2, Sprtn, Mad2l2, Asah1, Mcu, Lsm14b, Btg4, Stra6, Fas, Gys2, Ctcf,
Kiss1r, Or51e1, Gatm, Cilk1, Rps9, Pdyn, Apoa1, Tdp1, Dguok, Ptger2, Arhgef10, Mapk9, Trp53bp1, Atp7a, Per2, Pah, Cyp19a1, Kynu, Ecscr, Tmem241, Atp1a3, Gper1, Chst14, Kansl1, H2-T23,
Ctsa, Vgll2, Nhej1, Nmur2, Cebpb, Mfrp, Armc3, Gde1, Tubgcp4, Gad1, Sertad2, Ubap1, C1qtnf12, Angel2, Usp19, Fabp7, Hcfc1, Ppme1, Gpc3, Ap3b1, Nox4, Cnot6l, Sik2, Hacd1, Csde1,
Uimc1, Crtc2, Adcy8, Parp14, Pappa, Pms2, Ghsr, Fgl1, Fyco1, Plin2, Ppp1r3c, Pole4, Fgf10, Qprt, Polg, Dhrs9, Csnk1g2, Rdh10, Parg, Rpe65, Eprs1, Ing1, Acot12, Alpl, Sugct,
Lpin3, Myoz1, Tbc1d4, Adck2, Lamp2, Zfp541, Epm2aip1, Trp53, Gpr37l1, Apoe, Snap29, Sod2, Cpt1c, Atp8a2, Nlrp3, Leap2, Gdf3, Washc1, Csf2, Abcg5, Ccr5, Dis3l, Rel, Lep, Syne1,
Zfp768, Ube2b, Cacna2d2, Abhd12, Npl, Smc1a, Fabp4, Atad5, Sct, Rb1, Omp, Pld2, Mdc1, Rnf7, P2rx2, Nmur1, Drd3, Aldh3a2, Terc, Cdc14b, Pla2g6, Lig4, Retsat, C1qtnf2, Bbs4,
Map1s, Ptpn6, Robo4, Pdk4, Mylk3, Il4, Cda, Bcs1l, Ppara, Plpp6, Cyp4f14, Ggn, Fan1, Spast, Nadk2, Fhl1, Cpa3, Gm16364, Adh7, Ddias, Cryab, Jak1, Enpp7, Mrpl3, Pisd,
Pik3cb, Brca2, Foxq1, Gnptab, Cdkn1a, Bloc1s1, Ogg1, Kat6a, Ppargc1b, Mmachc, Cox7a2l, Mir27a, Mga, Oma1, Tmem106b, Ret, Ip6k2, Apbb1, Scd4, Map3k12, Nucks1, Opa1, Pklr, Uts2, Btbd9,
Slc39a14, Cyp2g1, Dll1, Tmem138, Mdh1, Th, Agl, Smtnl1, Slc22a7, Mir144, Atg4c, Ercc8, Cspg4, Ark2n, Parp2, Pm20d1, Scai, Swap70, Tmem41b, Ncor1, Ffar1, Otud3, Ncor2, Selenov, Smug1,
Pyy, Hip1, Lpcat3, Enpp6, Hmgn1, Crebbp, Prap1, Dhcr7, Agap2, Fancf, Tm9sf5, 1700028K03Rik, Ninj1, Cers6, Pfkm, Hdac2, Aplf, Acsl6, Ndufs4, Rarg, Scube3, Pxmp2, M6pr, Clec12a, Mrln,
Cyld, Nr3c1, Des, Lhx8, Mrpl44, Cd8b1, Sco2, Acadvl, Mrps18c, Mtm1, Wdr45, Cyp4v3, Dhtkd1, Bcl3, Actn3, Gnptg, Lig1, Tpo, Wdfy2, Cd38, Gm5134, Tmem68, Klf15, Tnn, Gpr61,
Ung, Atp6v0a1, Ank2, Gdf15, Ppargc1a, Slc13a1, Hs3st3a1, Atp13a2, Xrcc2, Scarb2, Galnt3, Gfm1, Cycs, Orm1, Laptm4b, Orai1, Glrx2, Aig1, Ethe1, Terb2, Dmp1, Pabpn1, Gm38999, Ihh, Rad50,
Hsd17b13, Uros, Galc, Cyp4f18, Pomc, Pnpla2, Pld1, Nbn, Tdrkh, Stk38, Brip1, Phox2a, Epha1, Cdkn1b, Vcp, Gt(ROSA)26Sor, Ncf1, Lactb, Slc25a13, Mthfd1, Ctsc, Serpina3c, Fancd2, Lpin2, Whamm,
Rasgrf1, Ociad1, Mgam, Igf1, Mthfs, Ache, Polk, Adcy5, Gpx1, Sar1b, Mss51, Atpaf1, Plaat1, Ythdc2, Uvrag, Kash5, Cd163, Adap1, Rnf8, Nfe2l2, Nr1i2, Ccpg1, Zcwpw1, Mir92b, Gm15441,
Fktn, Lox, Brd2, Cyp2a12, Aifm1, Baz1b, Atf4, Mblac1, Chd2, Vps54, H3f4, C5ar2, Ccdc92, Rgs16, Slc16a2, Mcm3, Paxx, Prps1, Atp6v1h, Pnp, Arsk, Ephx2, Mcm9, Tnfrsf19, Pon2,
Slc35c1, Arv1, Cyren, Per1, Grid2, Slc27a1, Xrcc6, Khk, S100a10, Cacna2d3, Rif1, Otc, Stat6, Zbtb40, Gbf1, M1ap, Elovl6, Nqo2, Rnase1, Csl, Appl1, Ercc1, Immt, P2ry2, Babam2,
Mir451a, Abhd15, Nt5c1a, Ak6, Il1r1, Agtr1a, Cacna1c, Ap5z1, Bscl2, Mc1r, Asl, Pask, Poldip2, Coq8a, Inpp5a, Chchd2, Ccdc80, Ddx39b, Ptgs1, Trem2, Oxct1, C2cd5, Mtmr14, Mpg, Hgsnat,
Adam8, Pomgnt1, Slc12a1, Foxa3, Ada, Trip13, Donson, Tcf7l2, Caprin2, Acads, Mlycd, Slc18a2, Ifitm5, Tgds, Ndrg3, Pik3r4, Slc29a1, Fshr, Timp2, Plin1, Ppp1r3g, Tecr, Irf1, Spg11, Mre11a,
Col18a1, Hdac8, Ceacam2, Slc52a3, Pcsk1, Nos3, Rnf168, Alkbh7, Tet1, Sgcd, Aldh1a2, Mrpl22, Bcl2l13, Anxa11, Cpap, Tnfaip2, Sctr, Lmna, Tgif1, Ctc1, Rec8, Vamp8, Selenbp1, Creg1, Atp5if1,
Adcy1, Tmprss12, Tecpr1, Plin5, Cyp26b1, Figla, Angptl4, Tnfrsf10b, Mocs1, Gata5, Il6, Mc2r, Acadl, Hsf2bp, Cdc25a, Cel, Pmp22, Atp10a, Gckr, Tmem175, Sdccag8, Mmp9, Taldo1, Fen1, Pgr,
Eif4e, Abraxas1, Slc6a8, Gcdh, Arhgap1, Becn1, Msh2, Neu2, Pex7, Slc22a1, Ubr4, Mdm2, Spindoc, Cav2, Stim1, Ddi2, Gramd1c, Alkbh2, Adrb2, Pitrm1, Sirt3, Cd36, B4galt1, Meioc, Slc13a5,
Ilrun, Cpeb2, Slk, Hspb8, Dcaf11, Cntnap4, Lrp2, Slc25a4, Itgb6, Hnrnpa3, Tmem184b, Gls2, Steap4, Plaat3, Casp9, Mrps12, Fto, Aldh7a1, Prdm9, Ptch1, Bad, Prop1, Sirt1, Kitl, Rbp1,
Zfp750, Mchr1, Pon1, Nat1, Gsdma3, Prkca, Idua, Ido1, Enpp1, Abhd6, Map4k5, Eif3e, Atg16l1, Optn, Tsnax, Slc2a1, Tmbim1, Znfx1, Mb, St8sia3, Pzp, Cln3, Dgkd, Cyth3, Ptger1,
Rprm, Rpl27a, Gorasp1, Pbx1, Fam13a, Alb, Calm1, Mstn, Nek9, Hacl1, Grpr, Atm, Creb3, Col3a1, Tpmt, Actrt3, Pank1, Tpi1, Ctf1, Impg2, Jsrp1, Lclat1, Foxo6, Ercc6l, Mcm8,
Vav2, Pde3b, Mettl21c, Pml, Jak2, Mlxip, Esr1, Pfn4, Cdnf, Bid, Mybpc2, Iigp1c, Cav1, Mtfmt, Adtrp, Cep63, Hif1an, Cops6, Il20rb, Akr1a1, Ndufa1, Slc8a1, Epg5, Nabp2, Ct55,
Becn2, Pold3, Rad51, Helb, Acss1, Dcaf6, Cradd, Bckdhb, Mir185, Dio1, Qrfpr, Ddb2, Lpcat2, Vcpip1, Syce1, Serpine1, Ercc2, Kcna3, Scarb1, Ccl2, Manf, Hat1, Gnao1, Slx1b, Naxd,
Rassf1, Enho, Eef1d, Dclre1c, Vdr, Npc1, Khdrbs2, Gpi1, Fuca1, Esr2, Cacna1s, Xrcc4, Adk, Ahr, Slc5a2, Prlh, Bmal1, Sesn2, Irs1, Ninj2, Umod, Slc18a3, Hspa1b, Agtr2, Mxd3,
Rad54l, Lepr, Nos2, Iars1, Gba1, Hsd11b1, Top1mt, Thrb, Dnm1l, Akt1, Il9, G0s2, Fnip1, Polb, Hrh1, Abhd4, Mrps34, Nppa, Slx4, Aldh2, Redic1, Cdk5rap1, Sirt6, Atmin, Prcp,
Kcnj8, Agpat1, Vgf, Hadh, Bnip3l, Pomgnt2, Cul9, Clspn, Tent5a, Rraga, Atox1, Apol6, Ttr, Mvk, Zdhhc3, Prkdc, Letm1, Tdg, Gpt2, Ankrd31, Pus1, Exoc6, Smyd3, Pthlh, Gch1,
Fahd1, Ptpn11, Nat2, BC004004, Camkk2, Azgp1, Enam, Znhit3, Crim1, Poll, Uqcc6, Cox14, Ampd3, Acot13, Spo11, Fancb, Phkb, Rarres2, Ampd1, Acsl5, Nr1h2, Nebl, H6pd, Mapk8ip1, Ythdf1,
Hells, Thbd, D830005E20Rik, Uqcrfs1, Ldha, Cep290, Il33, Plin3, Or10p1, Fmo5, Nln, Slc16a3, Rnf216

Exact source: MP:0005266
